Organism: Homo sapiens
Source: ChEA3 tissue library, urinary
Content: genes co-expressed with the factor in samples of this tissue

Co-expressed genes (300):
ZNF833P, INTS9, CSTF2, RP1-197O17.3, AC005042.1, AC006499.9, AC008622.1, AC008641.1, AC010518.3, AC011380.1, AC012363.1, AC015818.6, AC016734.1, AC018902.1, AC022210.1, AC026449.1, AC055866.1, AC069499.1, AC073130.2, AC087499.8, AC096649.1, AC104581.1, AC105009.1, AC126407.1, AL135842.1,
AL138751.1, AL158839.1, AL162426.1, AL356135.1, AP001888.1, CH17-184J24.2, CH17-184J24.3, CH17-184J24.4, CH17-220P3.1, CH17-220P3.2, CH17-220P3.3, CR759815.1, CR847794.1, CT476828.1, CT476828.10, CT476828.12, CT476828.13, CT476828.14, CT476828.16, CT476828.17, CT476828.18, CT476828.19, CT476828.2, CT476828.23, CT476828.24,
CT476828.25, CT476828.3, CT476828.4, CT476828.6, CT476828.9, CTD-3216D2.4, DASS-397D15.4, GU182339.6, GU182354.3, GU182358.3, IGHD1-1, IGHD1-14, IGHD1-20, IGHD1-26, IGHD1-7, IGHD1OR15-1A, IGHD1OR15-1B, IGHD2-21, IGHD2-8, IGHD4-11, IGHD4-17, IGHD4-23, IGHD4-4, IGHD4OR15-4A, IGHD4OR15-4B,
IGHD5-12, IGHD5-18, IGHD5-24, IGHD5-5, IGHD5OR15-5A, IGHD5OR15-5B, IGHD6-13, IGHD6-19, IGHD6-25, IGHD6-6, IGHD7-27, IGHV1OR16-2, IGHVIII-22-2, NMTRS-TGA3-1, OFD1P13Y, RP1-66C13.2, RP11-144A16.5, RP11-145M9.2, RP11-157B13.10, RP11-23E10.5, RP11-324E6.8, RP11-32B5.4, RP11-432M8.4, RP11-467N20.8, RP11-483E23.12,
RP11-536P16.11, RP11-733D4.2, RP6-166C19.17, RP6-166C19.18, RP6-166C19.20, RP6-166C19.23, SPDYE13, TRBD1, TRDD1, TRDD2, TRDD3, TSPY16P, USP9YP24, WI2-1043J20.1, XXBAC-BCX105G6.11, LINC03052, MTND1P12, RP11-450H5.3, ELOCP12, ELOCP6, GU182353.5, ZNF30, RP11-552E4.4, RP11-1437A8.7, RP11-23E10.7,
CDY8P, IGHVIII-5-1, RP11-932O9.3, RP11-100N3.2, IGHVII-65-1, RP1-91N13.1, RP11-395E19.5, AF196972.10, RAB9AP2, RAB9AP5, RP11-1437A8.2, RP11-366N18.5, USP9YP12, GU182354.5, IGHVII-62-1, RPS29P28, ELOCP10, ELOCP34, RP11-147B8.3, USP9YP11, RP11-485B17.3, RP11-56L13.6, GU182339.12, GU182347.12, USP9YP27,
RP11-586K12.7, CH17-223I5.10, AC007322.5, RP11-390C19.1, TEX28P1, TEX28P2, TRDJ1, MTND4LP25, REXO1L10P, RP11-726G23.6, RP11-790L1.3, ARL2BPP10, GXYLT1P1, RP11-17E15.1, RP11-248E9.4, MTND1P1, RP11-564H18.1, RP11-529A4.15, RP11-716D19.1, CTD-2054H24.1, ELOCP11, ELOCP16, ELOCP35, AC010086.5, PNPLA4P1,
RP13-77O11.12, RP13-34L8.8, RP11-474O21.2, RP11-552J9.14, HPRT1P3, AC010154.2, MED13P1, CTD-2533K21.2, USP9YP18, RP11-107P7.2, AC017019.1, MTCYBP6, RP11-552J9.13, CH17-223I5.7, AC008834.2, HSFY7P, HSFY8P, DEFA7P, KB-1410C5.4, DUXAP11, IGHVIII-25-1, RP11-507A3.1, RP11-373F14.1, IGKV3D-34, CDY12P,
CDY13P, IGHVIII-5-2, IGKV2D-19, RP11-441G8.1, IGKV3-25, RP1-85D24.4, ATP5MF-PTCD1, CTD-2230M5.1, RP11-630H24.3, AP000351.1, RP11-153F5.2, RP11-726G23.8, RPS28P1, RP11-241N4.2, RP11-424E7.5, RP11-19P22.3, IGHD3-9, AC006328.9, BTG4P1, RP11-536P16.8, USP9YP16, USP9YP23, RP11-27G13.5, CTD-2331H12.9, RP11-321E2.11,
REXO1L9P, RP11-281H11.2, RAB9AP4, AC092628.3, HLA-N, LCE3B, MTND4LP19, CTC-550B14.10, RP11-856M7.7, RP5-1114G22.1, USP9YP30, ELOCP13, RP11-313I2.8, MTND3P3, RP11-586K12.5, RP11-762I7.5, RP11-380I20.2, RP11-677O4.5, USP9YP33, IGHD2-15, AC133104.2, PHKG1P4, RP11-626K17.2, OR5BM1P, CTD-2026G22.1,
OR10AK1P, RP11-175M2.1, GU182343.1, USP9YP36, RP11-683L23.6, RP3-380C13.2, RP11-576N17.6, MTND3P24, RP11-356K22.1, RP1-73A14.2, AC004866.1, ABCB7, RP11-14J7.1, AC006335.10, RP11-573C10.1, RP11-19P22.2, PRR20FP, SLC25A17, RP6-166C19.12, RP6-166C19.13, RP6-166C19.15, RP6-166C19.19, RP6-166C19.21, RP5-1014O16.1, RP11-44I10.5,
RP11-421B23.2, IGHV8-51-1, RBMY2UP, AC063956.1, AC063956.2, CH17-184J24.5, MTCO1P56, CT47A6, RP11-490P13.2, RP13-324D24.1, RPL18AP17, RP11-529A4.10, IGHVII-15-1, KRTAP9-11P, CT476828.15, CT476828.7, CT476828.8, RP11-31A23.1, IGHD2OR15-2A, IGHD2OR15-2B, ELOCP5, RP11-105L10.1, IGHD3-16, RP4-734P14.4, AC006390.4

Transcription factor: ZNF77 (zinc finger protein 77)
